Organism: Dictyostelium discoideum
Source: Gene Ontology annotations
Aspect: biological process
Evidence codes: IMP mutant phenotype

Genes annotated directly (1):
- helF (DEAD/DEAH box helicase): involved in, IMP PMID:16456031

GO term: negative regulation of post-transcriptional gene silencing by regulatory ncRNA
Any process that stops, prevents or reduces the frequency, rate or extent of post-transcriptional gene silencing by RNA.
Identifier: GO:1900369
Synonyms: down regulation of RNA interference; down regulation of RNAi; down-regulation of RNA interference; down-regulation of RNAi; downregulation of RNA interference; downregulation of RNAi
Parent terms: is a negative regulation of post-transcriptional gene silencing; is a negative regulation of gene silencing by regulatory ncRNA; is a regulation of post-transcriptional gene silencing by regulatory ncRNA
Regulates: negatively regulates regulatory ncRNA-mediated post-transcriptional gene silencing
